GO term: platelet-derived growth factor binding
Species: Rattus norvegicus
Database: Gene Ontology annotations
Description: Binding to platelet-derived growth factor.
Identifier: GO:0048407
Synonyms: PDGF binding
Parent terms: is a growth factor binding
Aspect: molecular function
Evidence codes: IBA biological aspect of ancestor; IEA electronic annotation; ISO sequence orthology

Genes annotated directly (5):
- Col1a1 (collagen type I alpha 1 chain): enables, IEA; ISO
- Col4a1 (collagen type IV alpha 1 chain): enables, IEA; ISO
- Col6a1 (collagen type VI alpha 1 chain): enables, IEA; ISO
- Pdgfra (platelet derived growth factor receptor alpha): enables, IBA; ISO
- Pdgfrb (platelet derived growth factor receptor beta): enables, IBA; ISO

Genes annotated directly: enables, ISO (6):
- Col2a1 (collagen type II alpha 1 chain)
- Col3a1 (collagen type III alpha 1 chain)
- Col1a2 (collagen type I alpha 2 chain)
- Pdgfa (platelet derived growth factor subunit A)
- Col5a1 (collagen type V alpha 1 chain)
- Pdgfb (platelet derived growth factor subunit B)
